microRNA set: TTC9
Species: Homo sapiens
Database: miEAA, miRTarBase mature

microRNAs (28):
- hsa-miR-106a-5p
- hsa-miR-106b-5p
- hsa-miR-17-5p
- hsa-miR-20a-5p
- hsa-miR-20b-5p
- hsa-miR-302a-3p
- hsa-miR-302b-3p
- hsa-miR-302c-3p
- hsa-miR-302d-3p
- hsa-miR-302e
- hsa-miR-3194-3p
- hsa-miR-372-3p
- hsa-miR-373-3p
- hsa-miR-4422
- hsa-miR-4775
- hsa-miR-519d-3p
- hsa-miR-520a-3p
- hsa-miR-520b-3p
- hsa-miR-520c-3p
- hsa-miR-520d-3p
- hsa-miR-520e-3p
- hsa-miR-526b-3p
- hsa-miR-5691
- hsa-miR-590-3p
- hsa-miR-6805-3p
- hsa-miR-6835-3p
- hsa-miR-9-3p
- hsa-miR-93-5p
